MP:0010124 decreased bone mineral content
Mus musculus, Enrichr library MGI Mammalian Phenotype 2017

Set type: genes associated with a phenotype

Genes (190):
Abcb4, Acsl5, Adar, Adgrd1, Adgrf5, Agpat3, Agpat4, Ajap1, Aktip, Aldh3a1, Aldob, Alg13, Ap4e1, Apobec2, Aqp1, Aqp3, Arl10, Arl4d, Arrdc1, Aspa, Bach2, Bbs5, Bbx, Bgn, Bmp5,
Boc, Btrc, C1ORF106, Cast, Cdk5rap2, Cers5, Chd2, Chsy1, Cldn18, Clpp, Clstn3, Clvs1, Cmpk2, Col10a1, Col1a1, Col1a2, Col7a1, Coq2, Cpap, Cyb561, Cyb5d1, Cyp17a1, Cyp27b1, Dagla, Ddr2,
Degs1, Dmxl2, Dnajb3, Dnase1l2, Elmod1, Emc10, Enam, Enpp1, Entpd6, Eomes, Esr1, Evc2, F7, Fadd, Fam20c, Fancl, Farsa, Fgf2, Fgf7, Fgfr4, Flnb, Frs2, Fshr, Ghr, Ghrhr,
Gja1, Gna11, Gnao1, Gnptab, Gpr65, Grm1, Hace1, Hdac8, Hook3, Id1, Il10, Iqsec3, Irs1, Itch, Kat14, Kif3b, Kiss1r, Kitl, Klf10, L3mbtl2, Lamc2, Lepr, Lmna, Lrp2, Lrp5,
Ltbp1, Ly6a, Mamld1, Map3k10, Mapkapk2, Mapkbp1, Mcph1, Mdk, Mtss1, Myh1, Nab2, Nbr1, Ncald, Ngfr, Nherf1, Nhlh2, Nr1h4, Nsun2, Nxn, Pard6a, Pfas, Pfn1, Pigf, Phex, Pias2,
Pitx3, Pak1, Pkp4, Postn, Ppargc1a, Ppp2r3a, Prdm4, Prdm5, Prmt3, Psph, Pth1r, Ptpn2, Ptpn6, Pxylp1, Pyy, Rab24, Rab3ip, Retreg3, Rhobtb3, Rhot2, Rln3, Rnf10, Runx3, Scn3b, Scube3,
Sdhc, Sema3f, Serinc3, Setd2, Sh3gl2, Shh, Slc20a2, Slc25a21, Slc29a1, Slc38a10, Slc40a1, Slc9a4, Smc3, Smn1, Sms, Smurf1, Sncb, Snx10, Sparc, Ssbp2, Sst, Stag3, Stat1, Syn3, Tfeb,
Timm50, Tlcd5, Tle4, Tmem132a, Tpgs2, Tppp, Tram2, Ttc28, Twsg1, Txnip, Ube2d3, Ube2j1, Umod, Vps13a, Zscan10
